# acylphosphatase activity

Organism: Homo sapiens
Source: Gene Ontology annotations
Aspect: molecular function
Evidence codes: IBA biological aspect of ancestor; IDA direct assay; IEA electronic annotation; TAS traceable author statement

Catalysis of the reaction: an acyl phosphate + H2O = a carboxylate + phosphate.

Genes annotated directly (2):
- ACYP1 (acylphosphatase 1): enables, TAS PMID:7796909; IEA; IBA
- ACYP2 (acylphosphatase 2): enables, IDA PMID:1645713; IDA PMID:8268218; TAS PMID:8268218; IEA; 1 more

Identifier: GO:0003998
Parent terms: is a pyrophosphatase activity
